Organism: Mus musculus
Source: Alliance of Genome Resources disease annotations
Evidence codes: IEA electronic annotation

Associated genes (1):
- Pex1 (peroxisomal biogenesis factor 1): implicated via orthology, IEA based on PEX1 (Hsa), Pex1 (Dme)

Disease: peroxisome biogenesis disorder 1B
A peroxisome biogenesis disorder that is characterized by the overlapping phenotypes of neonatal adrenoleukodystrophy and infantile Refsum disease and that has material basis in homozygous or compound heterozygous mutation in the PEX1 gene on chromosome 7q21.
Identifier: DOID:0081240
Synonyms: PBD1B
Parent terms: is a autosomal recessive disease; is a peroxisomal biogenesis disorder
